BPTF (bromodomain PHD finger transcription factor)
Homo sapiens, ChEA3 tissue library, brain

Content: genes co-expressed with the factor in samples of this tissue

Co-expressed genes (300):
NSRP1, PROZ, RP11-420K14.2, TRIM13, RHOT1P3, RP11-420K14.3, HMGCR, TCP1, SPATA13, UACA, RP11-758N13.3, RP11-51L5.7, SLC25A38P1, SYNC, DPP10, CCDC83, POTEG, DLGAP5, GNAQ, RPL5P20, SENP8, HACD2, DBF4, USP45, PTPN2P1,
PCNPP3, PUM3, RP11-420K14.6, PKDREJ, DICER1, CTSK, ZNF146, CH17-12M21.1, TEX35, CALM2P3, ETV3, SPATA18, ZNF587, NLRC3, PSIP1, RP13-210D15.8, AKR1B15, RP11-75L1.2, SLC18A1, ZNF441, RPL7P13, RPL7P18, SEC61A2, RANP6, ADH4,
NUP210L, TPH2, CENPBD1P, SBDS, UBXN4, RP11-83J16.3, TSC1, RP11-571M6.15, HNRNPA1P53, GIGYF2, ASTN2, FAM197Y7, TCAF2, CFAP69, ZNF518A, NSUN6, ARHGAP31, TIMM10B, SLC2A3P1, CTD-2319I12.10, LECT2, MAF, SLFN12L, RECQL, RP11-51L5.5,
CTCFL, RPAP2, RP1-274L7.4, ZNF785, ADGRF3, ASAH2B, AC131263.1, XRCC6P2, BAZ2B, MIPOL1, UPF2, REXO1L1P, AP1G1, FAM197Y3, TMEM212, HNRNPA1P36, G6PC1, RHOT1, TIGD1, RDH16, ERGIC2, RP1-179P9.3, HNRNPA1P27, FSIP2, DPH2,
SULT1B1, CCDC150, KIR3DX1, ZNF471, SUPV3L1, DNAJC16, PNISR, AC005086.2, TRIM7, MAPKAPK5, FRK, HNRNPA1P64, DRC2, PPP1R12A, LCTL, HTN1, NSRP1P1, CLEC2D, CCDC148, SFT2D2, WASHC2A, EEF1A1P2, TMEM9B, GJD4, TRAPPC2,
NHSL1, RPL23AP35, RSF1, WDPCP, PHIP, GOLGA2P11, MAB21L3, ARPC5, ANKRD36C, ASAH2, FAM241A, SDCCAG8, EIF4BP6, NPM1P30, AQP7, ADAMTSL3, EFCAB3, ZNF638, TRNT1, KLRD1, CYSLTR1, HNRNPCP3, HMGB1P37, ZFHX2, LYL1,
SH3YL1, CHRM5, MORC4, PRELID3A, NOPCHAP1, DXO, AC079753.4, INTU, FAM228B, EIF4BP3, TNRC6B, CTTNBP2NL, VDAC3, SOD2, ADAM32, SHISAL2A, EFCAB14, RPS27AP1, TLCD2, ZNF292, SFT2D1, RBM25, MYLK3, RAPH1, MRPS36P1,
TBC1D8B, ANKRD36, CHD9, HOOK3, IGFL4, FAM106A, SPATA6L, GLCCI1, IFT25, MAP3K1, BLOC1S6, CCDC88A, KYNU, ATP9B, ACTBP2, NEMF, HNRNPA1P59, FUT2BP, KPNA5, FNDC3A, TNFRSF13B, RNPC3, ZC3H11D, SHISA9, OPHN1,
SREK1, SCART1, SLC30A2, ATL3, PUS7L, ABCB4, PARP15, SHPRH, EYS, TMEM45A, RP11-927P21.5, GTPBP2, WTAP, APOL4, ROCK1, PTPN2, ORC4, CELF2, CDR2, ACSM2B, TFPI, KIAA1328, BDP1, RP11-453N18.1, VRTN,
RP11-69M1.3, PPIP5K2, RP11-749H20.3, MED7, GPATCH11, NEDD4, KMT2E, EFCAB5, CCDC122, CTC-281F24.3, CORIN, XAF1, HSPA8P5, GUF1, UGT1A1, POGZ, OLA1P3, CYP3A5, KCNE4, ATRX, ANKRD36B, TRAPPC3L, BOD1L1, UBE2H, ABCC9,
FBXO15, PCM1, PRICKLE3, SPTLC3, ZNF37A, TMTC3, MOB1B, TMEM60, DNAJC10, RASEF, EEF1AKMT1, REL, ETF1, RP11-536C10.3, RPS2P45, CA5B, AP002962.1, NXNL2, CLN5, RP11-226E21.4, ZSCAN30, CCDC66, NBPF19, CFLAR, IFT81,
RP11-153M7.3, AL023806.1, C8orf74, EPPIN, GADL1, FCRL5, PKNOX1, CCDC125, LCLAT1, ARID2, MCOLN3, RP11-74M13.4, ARID4A, PEAK1, RBM6, LCOR, NSD3, ARHGAP15, RUFY2, C10orf88, POTEC, ARL17A, CEP350, RP11-124L9.2, ODF2L
